# actin filament depolymerization

Organism: Aspergillus nidulans FGSC A4
Source: Gene Ontology annotations
Aspect: biological process
Evidence codes: IBA biological aspect of ancestor; IEA electronic annotation

Disassembly of actin filaments by the removal of actin monomers from a filament.

Genes annotated directly (4):
- ANIA_02317 (cofilin): involved in, IBA; IEA
- ANIA_07289 (twinfilin): involved in, IBA
- ANIA_10942 (WD40 repeat domain-containing protein): involved in, IBA; IEA
- capA (adenylate cyclase-binding protein): involved in, IEA

Identifier: GO:0030042
Synonyms: actin depolymerization
Parent terms: is a actin polymerization or depolymerization; is a protein depolymerization
